MP_FUSED_CARPAL_BONES
Mus musculus, MSigDB 2026.2.Mm, Mammalian Phenotype Ontology

anomaly of the nine nodular bones of the joint between the forelimb bones and the front paws/hands resulting in some or all the bones being joined together

Exact source: MP:0008915

Members (14):
Gdf6, Enpp1, Foxc1, Zeb1, Hotair, Col1a1, Flnb, Ihh, Fmn1, Zic2, Hoxa11, Gli3, Hoxd11, Gdf5
